Organism: Xenopus tropicalis
Source: Gene Ontology annotations
Aspect: biological process
Evidence codes: IBA biological aspect of ancestor

Genes annotated directly: involved in, IBA (4):
htr2c, zng1a, htr2b, htr2a

GO term: serotonin receptor signaling pathway
The series of molecular signals generated as a consequence of a serotonin receptor binding to one of its physiological ligands.
Identifier: GO:0007210
Synonyms: serotonin receptor signalling pathway
Parent terms: is a signal transduction; part of cellular response to dopamine
